Organism: Homo sapiens
Source: Harmonizome dataset GO Biological Process Annotations 2025
Set type: biological process
Association: gene-biological process associations from curated gene annotations
Measurement: association by literature curation

Genes (7):
SNRPF, SNRPB, SNRPD2, SNRPG, SNRPD3, SNRPE, LIN9

Set: 7-methylguanosine cap hypermethylation
Hypermethylation of the 7-(mono)methylguanosine (m(7)G) cap structure at the 2' position of the guanosine residue to convert a mono-methylated cap to a 2,2,7-trimethylguanosine cap structure. This type of cap modification occurs on small nuclear RNAs (snRNAs) and small nucleolar RNAs (snoRNAs) and is dependent on prior guanine-N7 methylation. (Gene Ontology, GO_0036261)
Link: http://amigo.geneontology.org/amigo/term/GO:0036261
